MYO7B (Homo sapiens): relations recorded in curated interaction databases

MYO7B interacts with CDHR2 (IntAct) [PMID 24725409]; CDHR5 (IntAct) [PMID 24725409]; HADHA (IntAct/BioGRID) [PMID 30021884]; USH1C (IntAct) [PMID 24725409]; USP7 (BioGRID) [PMID 36243803].